SHC3 (Homo sapiens): relations recorded in MSigDB transcription factor motif sets

SHC3 has its expression controlled by BACH1; BACH2; E4F1; ELF1; ELF2; ETS1; ETS2; FOXA1; GABPA; GABPB2; HNF1A; HSF1; HSF2; JUN; LEF1; NFE2; PAX3; PBX1; PCBP1; RFX1; ZEB1.